ABarpppapp
Caenorhabditis elegans, WormBase anatomy annotations

embryonic cell

Identifier: WBbt:0006572
Parent terms: is a embryonic cell

Genes expressed here (3):
- egl-18 (Putative transcription factor egl-18): WBPaper00004833
- elt-6 (Transcription factor elt-6): WBPaper00004833
- hcp-3 (Histone H3-like centromeric protein hcp-3): enriched, WBPaper00061340 | uncertain, WBPaper00005281

Genes expressed here: WBPaper00040986 (4):
rbm-26 lin-26 dsl-1 saeg-2

Genes expressed here: enriched, WBPaper00061340 (299):
aak-1, acl-11, act-4, adah-1, adr-1, aex-5, AH9.3, ahr-1, ahsa-1, air-2, anoh-2, arr-1, asd-1, asp-4, atf-2, attf-2, attf-4, bir-1, btb-16, bub-1, bud-31, C05D9.7, C06E7.4, C07E3.3, C09D4.2,
C13C4.8, C16C4.17, C17H12.2, C25A11.10, C25F9.11, C26B9.1, C27A7.5, C28C12.1, C30A5.10, C30A5.16, C30A5.4, C34H4.5, C45B2.6, C46C11.4, C48B4.3, C50F4.6, C56C10.9, cam-1, cank-26, ccep-135, ccm-2, cct-1, cct-3, cct-6, cct-7,
cct-8, cdc-7, cdk-1, cec-4, cec-5, ced-10, ceh-13, ceh-44, ceh-48, citk-1, cki-1, cks-1, clpf-1, cls-3, cog-1, col-44, col-90, crim-1, csn-4, ctsa-1.1, cwf-19L1, cwn-2, cyk-4, cyn-12, daf-41,
ddr-2, dgn-1, dnj-12, dnsn-1, dpy-30, ect-2, EEED8.14, efl-3, egl-46, elpc-4, enee-1, erh-2, F02H6.6, F09D12.2, F13H10.9, F18C5.10, F26F12.3, F28F9.3, F30F8.5, F31D4.8, F32H5.3, F33A8.7, F33G12.7, F38B6.6, F39B2.3,
F41C3.7, F42A9.9, F44E2.10, F45E4.6, F52C6.3, F53H2.3, F54D11.3, F54D5.5, F54E7.9, F56A8.5, F58E2.5, fbxl-1, fndc-1, frm-4, gcy-34, glb-13, grd-1, H06A10.1, H37A05.4, haf-9, hbl-1, hcp-1, hcp-4, him-10, hinf-1,
hip-1, his-37, his-41, his-72, his-8, hmg-1.1, hmg-11, hop-1, hosl-1, hpo-31, hrpa-1, hsf-1, hsp-90, hsr-9, htz-1, ift-43, ilkp-1, ima-2, inft-2, ipla-3, irk-1, K07F5.12, K08E7.6, kbp-2, kbp-4,
klp-19, lbp-1, lbp-3, lea-1, lem-3, lgc-52, lido-10, lido-11, lido-9, lin-32, lit-1, lmbr-1, lst-5, lst-6, M01G5.1, M01H9.4, M03B6.4, M03F4.6, magu-3, mcm-4, mec-3, mec-7, mesp-1, mff-2, mig-22,
mina-1, mnk-1, mop-25.3, mps-2, mrg-1, mrps-11, msra-1, nhr-91, nmtn-1, noca-1, npp-16, nssp-41, ola-1, oma-2, pals-25, pes-1, pezo-1, pfn-1, pgp-10, pho-8, pigc-1, pkd-2, plin-1, plk-1, plp-1,
polh-1, prp-21, R02D5.1, R02F2.1, R04B3.2, R07E3.7, R11G1.2, rab-18, rcor-1, rfc-3, rga-3, rnh-2, rnp-1, rnp-4, rnr-1, row-1, rpn-11, rpn-7, rsp-1, rsp-5, sas-6, sep-1, sfxn-2, sgo-1, shc-2,
smrn-1, sms-2, sms-5, snr-1, snr-2, snr-3, soem-1, spat-3, sqv-7, sra-39, srg-48, srj-9, srx-44, ssq-1, ssq-2, ssq-3, swsn-6, syx-3, T04F8.9, T05B11.7, T05F1.8, T12A2.3, T23G5.3, T24B8.3, T28B8.1,
T28D9.1, tba-1, tbca-1, tcl-2, tspo-1, ttyh-1, uev-1, ugt-50, ulp-3, unc-59, unc-62, unc-71, unc-85, unc-86, vab-2, W01B6.6, W02H5.2, wars-1, wht-5, wrk-1, wrm-1, Y17D7C.6, Y34D9A.8, Y37D8A.8, Y38H6C.21,
Y44A6D.7, Y45G5AM.7, Y47A7.2, Y47D3A.20, Y47G6A.31, Y47H10A.4, Y50D4A.5, Y51H4A.1, Y51H7C.3, Y53G8AM.7, Y54H5A.2, Y57A10A.2, Y57G11C.22, Y57G11C.36, Y69A2AR.28, Y73F8A.5, zag-1, ZC21.10, ZK484.3, ZK688.11, ZK783.7, ZK84.1, ZK930.6, ztf-11
